terminal region determination (GO:0007362)
Drosophila melanogaster, FlyEnrichr library GO Biological Process GeneRIF

Set type: genes linked to the term through PubMed papers that mention both

Genes (9):
cad, fln, Nlg3, Rel, S1P, sbr, Tace, Tg, vas
